Organism: Homo sapiens
Source: Harmonizome dataset Pathway Commons Protein-Protein Interactions
Set type: interacting protein
Association: protein-protein associations from low-throughput or high-throughput protein-protein interaction data
Measurement: association by data aggregation

Genes (9):
- GRB7 (growth factor receptor bound protein 7)
- APP (amyloid beta precursor protein)
- AP3S1 (adaptor related protein complex 3 subunit sigma 1)
- AP3D1 (adaptor related protein complex 3 subunit delta 1)
- GUCY1B1 (guanylate cyclase 1 soluble subunit beta 1)
- GUCY1A1 (guanylate cyclase 1 soluble subunit alpha 1)
- SMN2 (survival of motor neuron 2, centromeric)
- AP3S2 (adaptor related protein complex 3 subunit sigma 2)
- TK1 (thymidine kinase 1)

Set: AGAP1
ArfGAP with GTPase domain, ankyrin repeat and PH domain 1. This gene encodes a member of an ADP-ribosylation factor GTPase-activating protein family involved in membrane trafficking and cytoskeleton dynamics. This gene functions as a direct regulator of the adaptor-related protein complex 3 on endosomes. Multiple transcript variants encoding different isoforms have been found for this gene. [provided by RefSeq, Oct 2011] (NCBI Entrez Gene Database, 116987)
Link: http://www.ncbi.nlm.nih.gov/gene/116987
